Organism: Homo sapiens
Source: Harmonizome dataset ENCODE Transcription Factor Targets (part 3 of 4)
Set type: transcription factor
Association: target gene-transcription factor associations by binding of transcription factor near transcription start site of gene
Measurement: transcription factor DNA-binding by ChIP-seq

Genes, continued:
SP140L, FAM174C, SEPTIN11, TFB1M, MEST, PRDM1, NKAPP1, ROR2, ATPAF1, CETN4P, CD99L2, SLX4IP, THAP7-AS1, UNC45A, BAZ1B, HADHB, CITED2, LIMK2, ADAMTS3, SORT1, CEP68, GLRX3, AMMECR1L, THUMPD1, IRF2BP1,
IL18RAP, RNF141, OTUD1, GEMIN8, SLC30A7, KLHL12, CDON, CCT4, RFX3, DNTTIP1, PTHLH, CBLB, STRAP, ANKEF1, SLC4A9, PLA2G2A, PCDHB8, ANKRD30BL, SRXN1, SNORD104, G6PC1, PURB, SNORD52, MIR3913-2, LPGAT1,
TMEM38B, CAPN15, CRACR2B, RPS4X, MFSD8, ERVK13-1, C17orf58, SPATS1, SMIM15, HIVEP2, ESAM, KDM5B, IDE, SERPINA3, GCNT2, MEIOB, UFSP1, PON3, GAPVD1, KMO, CDK11A, AHCYL2, PPIL6, TOP3A, LOC100507557,
ARVCF, UNK, ADCY6, SLC2A4, ITCH, STYXL1, IPO11, GRTP1, DCP2, EDA, MAFG-AS1, EIF1B, IL13RA1, SNAP47, FANCC, LOC100507377, UNC93B1, TUBG2, RILP, RNF220, MIR4687, CDKAL1, PHPT1, C18orf54, ERICH6,
NUDT21, TAF12, ELL2, RPL14, TRAPPC6A, RSF1, DDX18, TAF1B, FASN, TRAPPC3, NANS, AGK, HSPD1, STRN3, NKIRAS1, BCOR, CEP192, LIPH, PDXP, TIGD5, TLNRD1, FAM204A, HARBI1, MAGI2, MSANTD3,
RPL27, LUZP1, GALNT7, AUNIP, ANXA4, UBP1, TBC1D9, AFTPH, AGPAT3, BEND3, SNHG20, PPIL3, CLCN5, ATG2B, CSRNP2, PRR7, RAB8A, COXFA4, RPS27, PHF7, LPP-AS2, CAMK2N1, PTMS, RBM8A, TCAF1,
P4HA2, SNRPA, CFAP97D1, NR1I3, BBLN, PTPRC, FIBCD1, MBOAT7, MRPL23-AS1, ATP5MG, UCP2, ASB13, PROSER3, CCNB2, IQCE, PRCC, DUSP21, MRNIP, EEFSEC, SERPINB6, RPL19, MAF, CDK7, IARS2, RND1,
DAPK1, LOC100507564, SNORD18A, MIRLET7D, RNASEH2B, ESYT1, TUBGCP4, PIAS2, KLB, TNIP2, DAPK2, SNORA78, LOC153684, IFT81, LINC02875, MARS2, SLC25A20, FAHD2A, MRPL40, TTBK2, CDKN2B, EOLA2, GLRX, SGCE, NRP1,
MLLT11, ITPR1, LOC100507194, MTHFD2, TMEM127, PRIM1, RNU11, PPBPP2, MRPL17, SEC22C, TCEA2, TEX22, DSCR4, SLC25A37, MED20, RAB11B, DHRS4L1, FAM169A, FSAF1, KDM8, DEAF1, DTNB, PLEKHH3, MPP1, CCDC171,
DNLZ, TM4SF5, CRB3, BLOC1S4, CTTNBP2NL, SNX17, TRPT1, CEBPE, PABPC1L, FLACC1, SAP30BP, PIP4K2A, DNAH7, KRT10, CYP4F11, MAMSTR, LOC100287036, MIR4648, ERGIC2, PRR13, SKP2, MIR654, SUCLG1, TRMT6, PSMC4,
FAM81B, ARMCX6, LCP1, TRAIP, ANKRD13B, IGFBP3, NR4A2, AEN, SMOC1, NDUFS5, SKA3, NUBP1, HAPLN2, ERN1, H3P6, BASP1, H2AZ1, EIF2B3, BRAP, RPS6KA5, TSSC4, INHBA, SEPSECS, SCARNA17, MDM4,
TENT4A, TMEM238, ITGB8, DTL, DIABLO, LBX2, CFAP418, SYPL2, ARHGEF11, NPC1L1, LOC283693, RTKN, RUNX1, GTPBP2, SPPL3, RTF2, THEM6, HPRT1, GPATCH1, PPP5C, MIR7-3HG, NLGN4Y, ITGA6, SYNJ1, DUSP10,
MRPL1, MIR4453HG, HBEGF, KNG1, HELZ2, CEACAM18, OTUD5, ABHD10, BUB1, NATD1, COL4A6, TRIM45, NAPSA, EIF4ENIF1, TBX6, FARS2, SLC12A6, CACTIN-AS1, KBTBD6, RNU5F-1, PTDSS2, ENKUR, IGF2, GTF2IRD1, SRCIN1,
BLTP3A, SLC30A4, CKAP4, CAGE1, TTC12, FAM3A, LRRC14, USP32, GEMIN4, MBD1, COL27A1, POC1B-GALNT4, BLZF1, EIF5A, KLLN, SOBP, AP2A1, SSNA1, SACK1D, ARL13B, UNC45B, PCDHA5, SCRT1, MPPE1, MCPH1,
FDXACB1, CCNT2, IL17RA, COQ9, APOBEC3C, MIR1207, HPN, LEMD2, H2BC9, PIGG, PHLDB1, RNFT2, BTG2, CDC25C, B4GALT2, MKKS, UCHL5, FYRD1, PIP5K1A, ILK, NHSL1-AS1, ARMH1, MEIS2, SLCO5A1, SLC38A2,
TAFAZZIN, BRWD1, FKBP1A-SDCBP2, EN1, GAPDH, SCML1, DACT3, CCSAP, CAPN10, NIF3L1, UXT, CDK2AP2, CTNNA3, TMEM256-PLSCR3, TASOR, IRAK2, MED27, LOC400548, TRAF3IP2-AS1, MRPL47, TRIM34, PHOSPHO2-KLHL23, TAS1R1, OR2F1, NR1D2,
SPR, TEX12, FAM162A, CCDC57, CGGBP1, ETS2, HEATR3, PRM3, PBX3, TCP1, NPHP3, IDH3A, SERF2-C15ORF63, SELENOK, MVB12A, MAST2, RNF19B, SLC40A1, STING1, GSTA4, TOR3A, ELP6, FAM216A, DAP, MAP1LC3B2,
MKRN3, PCYT1A, MYRIP, EPN1, C5orf24, LOC150776, EIF2AK3, MIR636, LOC145845, GATC, SPIDR, EIF2B1, BMPR1A, HEXIM2, ADGRL1, METAP2, APOM, GOLPH3L, RP9P, MIR4253, APOLD1, CSNK1A1, SYNJ2BP-COX16, HNRNPL, PTGR1,
CRELD1, SMARCD3, FCGR2A, MYCBP, DLAT, SAAL1, MIR3663, METTL1, C1QL4, ANLN, BMP2K, ERCC6L2-AS1, LOC100507389, EFCAB7, OR51B5, ELF3, GLT8D1, NAGK, USF1, MMP15, CPS1-IT1, APOL6, SUZ12, BFAR, KYAT3,
SPA17, MIR3649, ADRM1, PEX12, FNBP1L, IBA57, DDX5, MST1L, GBP2, PELO, MYH7, CYB5R4, FBXL13, SPATA4, CRBN, MRPL12, DNAJC14, CARD8, LDHD, NDC80, FLNB, CDK4, PIGP, SND1, FAM76A,
RMI1, AMT, PRKCQ, KIF18A, SCUBE2, RPS6, H3C8, DCDC1, PSMA5, TAX1BP3, RPRD2, DYRK2, OCLN, EXOC6B, SNORD17, FARSA, SASS6, FANCM, GCKR, UBE2R2, FCHO2, DNAJB9, PPP2R3B, TRAF2, LRGUK,
RHOJ, KANSL3, PDZD9, ENC1, FGF13, IGF2BP3, UBE2E1, SCYL2, NDUFAF3, TSNAXIP1, LOC100505782, ELAC2, STRADA, EID2B, MCAT, ACAA1, CCT7, STK39, TSPAN4, SERPINE1, NPM3, DNAJB2, BZW1, MLF1, CCNH,
TEX9, AXDND1, SLC7A6, KHDC1L, ELOC, FLII, ITGA10, ECHDC1, APLNR, LINC01555, HEXIM1, RIPK2, CAPN11, POLR1A, FMNL3, FBXL8, DET1, IRF2BPL, CCDC39, COX6C, TPD52L1, MADD, PCBP1, LOC100507053, C9orf85,
ERRFI1, LYST, SLC25A33, SCARB2, DENND5A, LOC100289561, PAPPA, TM4SF19, FIP1L1, PAGR1, C8G, MIR4324, ELK1, GABPB1, PCBP2, PTPN7, MIR193A, LMNTD2, LAPTM4A, DPY19L1, OTUD4, MIR300, APOB, HEY1, GTSE1-DT,
PCDHGC3, SLC5A5, F11R, RASA1, CFAP77, PGAM1, TROAP, NDUFAF1, CD320, PCNX4, BAX, DUSP7, GCHFR, MIR4519, MAT2A, MIR148B, COX18, CDKN1B, RASGRP3, PSMD14, MGMT, CYB5D2, PIGU, PURG, UBE2J1,
DDX54, LPXN, RPS19BP1, RPS23, U2AF1, TIPARP, ENTPD5, BIRC5, PARD6A, GTF2B, UBE2J2, PIERCE1, ALG9, HDGFL3, TSC1, UCKL1, POP7, PDXDC1, KDM4C, F5, MIR3185, TRIL, CRAT, ESS2, LRCH1,
FABP1, NDUFC2, MC3R, TMEM131, GPR85, SIPA1, OAZ1, COL6A4P1, FDXR, ATG4A, MAP1S, CNBD2, TATDN3, CLIP1, AP4B1, TCF4, ASPM, TCAP, CD22, ODAD1, DNMT3B, TMOD3, CPSF3, RSAD1, COA7,
MMADHC, ST8SIA6, APOC1P1, TMPRSS9, MIR4522, RHOB, SNORA61, SPTLC2, NAV1, NLRP6, SLC39A13, SPTLC1, MRTO4, PCYT1B, AGPAT5, SNRNP25, TSNARE1, NRBP1, PHRF1, RAD51, RPGR, CCR10, UCHL3, STEEP1, NKRF,
MBNL2, NIPSNAP3A, H3C12, GFM2, IL12A, SOS2, MSANTD4, SNX13, CHMP4A, IL17RE, BLVRB, CAMKMT, RPAP1, CETN3, TXNDC12, ARK2N, DNAJB5, ZBED8L, MIR4435-2, ARPC5, LYNX1, CBFB, LAMP2, CSNK1G1, SAMSN1,
TONSL, USP34, HACD2, COQ6, HCFC1R1, HNRNPA1L2, C18ORF21, PDCD6, GSS, ANKRD13C, DNAAF11, LOC283922, F2RL3, EIF3M, UBLCP1, UBE2D3, SETDB2, NNT, LRRFIP2, LRRC25, ARL5A, ACOX1, LRRC71, GTPBP4, RPL27A,
ST7L, ARRB1, MIRLET7A1, KIF15, DCTN4, LYVE1, POGLUT3, RAB1B, H4C3, MIR4257, MGAT4B, HSP90AA1, SLC38A7, MICOS10-NBL1, SOD2, PLEKHF2, NDEL1, CDKL1, ATP6V0B, ANAPC10, IFT56, SFT2D2, SH2B3, TNFRSF12A, TAS1R3,
TP53, PXN, PON2, NT5M, TPT1, HOXA5, CDKN2A-AS1, EFCAB14, PPP2R2A, RAD54B, CD69, PIP5K1B, NDUFA7, EIF2B4, BRPF3, RRH, GLIS2, DDX11, HECTD2, BARX2, COMMD3, CUL7, RUFY3, ACVRL1, SEC11C,
KLKB1, DYNC1LI1, MTREX, SMPD3, DNAJB6, NFIC, RPRD1A, NEK5, HEPACAM, ALDH6A1, TMEM38A, STXBP1, LOH12CR2, MRPL30, RMI2, GDF5, SLC1A5, DENND2C, RBCK1, HROB, WDCP, AXIN2, TMEM139, NOL10, NIT1,
KDELR1, CDH2, TYK2, PHAF1, ICA1L, SLC60A2, NCKAP1, ATG4B, PGK1, RANGAP1, PPP1R2, SNORD76, TNRC18, RPL32, PRRT2, PSMC5, TM9SF1, TFDP2, FTX, NUFIP1, CDV3, KPNA1, CTBS, SWSAP1, COXFA4L2,
FOXO3, FAM201A, MIEN1, SFI1, BHLHA15, SH3KBP1, CD99P1, HSP90B1, ASNS, LOC100287042, MAP1LC3B, MSRB2, HJURP, RALA, VAC14, EXD2, TFF3, BACE1, RNPS1, STAP1, CALR3, SEC61G, ASPH, BAD, CCDC15,
SLC25A4, CUL9, H2BC3, HDLBP, ACADS, LOC645166, SPAG5-AS1, SYT7, POFUT3, PPP4R1L, S1PR5, CLNS1A, HSD17B7P2, SEMA5A, PARD3B, CZIB, EPC2, SNORD75, USP15, NDUFAF8, DNAL1, CA5BP1, FAM234A, HULC, SLC22A3,
ATP13A1, ASB9P1, LOC401052, LOC100132111, KCTD21, EDRF1, EIF4G2, MAPKAPK5, NUCKS1, SLC10A4, LOC399715, TRIP11, NDUFA5, CLTCL1, FNIP1, UFL1, SNX24, TLN2, IFNAR2, RPL13, FRAT2, DNAJC3, STAG3L4, FH, DMAC2L,
MRPS11, SREBF1, LINC00115, PACRG, TUBD1, PSMC6, MIR3688-1, MYRF-AS1, ADCY9, STAP2, HINT1, MATCAP1, MIR3655, TTC23, MCIDAS, ADGRE5, RAD17, APOC4-APOC2, RHOQ, DNAJC25-GNG10, ATG3, EPCIP-AS1, EIF2AK1, RPL6, KLHDC1,
ACP4, DCTN1, RABL6, ARHGAP1, CKAP5, AKAP8, PHF21A, MUCL3, PRECSIT, NT5C, SGTA, FBXO36, RCAN3, OS9, H3C13, SLC25A40, SCMH1, NUP133, NLE1, CALR, BCL2L2-PABPN1, PLAG1, CCDC34, CEACAM1, R3HDM1,
KLHDC3, SNORA41, CDT1, OSGIN2, OPTN, PELP1, BLOC1S5, FLNC, MIR30B, NDFIP2, MIR210, PROSER1, BAK1, MIR4790, PIGA, TCOF1, RPL22L1, CFL2, BTD, RFT1, RBM26, FBXL5, MAPK8, RTN3, LOC100287944,
FDX2, KLHL24, HIPK2, MIR101-2, ATP6AP1, OGDH, UBQLN1, MED26, GAMT, SRRM2, NCKAP5L, TMEM156, PPA2, PIMREG, GAA, TIRAP, SLC2A1, PARD6B, ISG20L2, COG8, KIAA1191, LOC284865, EFNB1, HBBP1, MTTP,
NABP2, EEF1AKMT1, HMGB3P1, STXBP2, PEG10, EPHA1, RPS6KB2, RAB6A, COX6A1, TBCK, MLEC, CES3, NAE1, ATAD3A, TMEM203, ANTKMT, MRPS10, MTURN, KRT38, MYO1B, ACRV1, ADIRF, SCNM1, GAS2L3, AAAS,
RFPL4B, DLG1, LINGO1, GULP1, DPCD, APBB2, RSBN1L, SHC1, GUCD1, IL17RC, BCLAF1, ALB, MEF2A, RANBP2, TEC, RDH12, MARCKS, SMARCE1, ITIH1, FAM120A, USP47, MIR4707, VPS26C, RAB19, LOC284950,
ACTL6A, PRSS41, NDUFB1, FGF7, RABGAP1L, DCAF6, ACIN1, PPM1L, SLC51B, AMIGO2, MRTFA, SNX19, LINC00273, KIAA1586, MAP2K2, CCDC116, OIP5-AS1, RAD1, LOC391322, KRIT1, SPACA5, PIGO, LAMTOR1, MRPL28, STRIP2,
SCAF11, GIN1, KLHL17, TTC21B, DEPDC1B, NOP16, POU2AF3, CRYL1, ARFGAP1, PPHLN1, PSAT1, SNAP29, SFSWAP, SWT1, IRF1, TM9SF3, E2F3, NRN1L, FUZ, ATE1, MOB1A, PITPNC1, ANAPC2, CELF1, TMEM101,
PAPSS2, GNAZ, MRPL20, ARPC1B, BABAM2, UNC50, MRPS35, CDK5R1, RIPK4, PGBD4, SPRY2, NCBP3, NHSL1, METTL3, ALDH1A2, SFT2D3, PIH1D2, CBLN1, LOC729970, DDA1, IFT20, CPNE8, MT1X, NSMCE1, MAML3,
PEDS1-UBE2V1, ATXN1, TMEM219, LAMB1, BCAR1, ERO1B, C19orf12, TICRR, EXOG, MEX3C, LYAR, AQP8, NMU, CCL5, CCT6A3P, IKBIP, PLAGL2, TMEM51-AS1, CCDC86, C18orf63, MIR618, TIMM44, MINDY1, SPRR2A, SNORD115-47,
IREB2, C1orf115, RAD51D, TRIM8, MTIF3, MIR3125, MXD3, F2RL1, HDAC10, LRRC56, HPS6, BRK1, NCAM1, DPP8, RRAGB, TUBG1, NDUFS2, RCSD1, HAUS8, CAND1, DSP, CPA2, HDDC2, DIAPH2, CPEB4,
SMARCA1, DNAJB1, MIR648, CNNM2, SNORA26, NAGLU, RUNX1-IT1, KCNH1, HMOX1, RPS16, BIRC7, RNASEH1, LEPROTL1, HCAR3, CADM1, MRPL21, SAP18, RPL21P28, PRKDC, ARSK, TRIM46, SEMA6B, KLHL25, FBXO34, MOCOS,
CIT, MIR663A, MYO6, NR6A1, TOR4A, KANSL2, LANCL2, KAT6A, AGPAT1, PCDHGA4, PGP, ARL14EP, GLIPR1L2, GMPR, CDC42SE2, METAP1, TAF7, ABLIM2, SUSD1, TMEM74B, LARS2, FRRS1, RPL38, CHEK1, H6PD,
EPHB4, FSD1L, BANP, SNHG4, ATP2C1, IFITM1, RAB37, CCRL2, LOC339874, TRIM56, SEMA6A, NHLRC4, CREBZF, THNSL1, CHMP1B, EEF1D, GASK1B, SLC35E2A, UQCRQ, NACC2, PTMA, POLR3GL, DCAF15, JOSD2, NDUFB11,
C3, PPME1, NME4, CHTF8, KIAA0586, TYW1B, TMEM80, MEA1, BRF2, MAP4, FRAS1, SAMD1, ANG, PTPRG, LAMTOR2, UXS1, MTMR4, UQCRB, MIR449C, MORN5, TENT5A, SUMF1, TMEM277P, HSPA1L, ERO1A,
ABCB6, ETV1, LGI4, EDEM1, PROS1, PNPLA4, PSMA3-AS1, SFXN5, TRIR, ARGLU1, TMEM150A, KLHL41, ATP10D, GAS2L1, LRTM1, LRRC1, MIR759, CRNDE, C1QBP, RNF130, DTWD2, GNRHR2, CXCL3, SKIL, ERGIC1,
BTN2A3P, RNPEP, PIP5KL1, MXD4, APLP1, PMF1, SLC7A8, CDKL5, BAIAP2L2, CCDC174, SUOX, GOLGB1, AHNAK, RPAIN, SLC22A10, KIF21A, ATP5ME, KTN1, RTEL1-TNFRSF6B, NDUFB3, SIGLEC16, RAP1B, TRIM58, MIR1538, ELP1,
HMX3, GPX2, SCFD2, COASY, GLUD1, ACP2, SGIP1, CHCHD5, MIR4757, IQCB1, IL18, GNPNAT1, CENPO, H3C2, RPL23A, NOXO1, FAF1, FAM111A, MIR191, ACSS3, LCORL, ENKD1, RHAG, CUL5, LINC01600,
SLC13A3, FAM184A, USB1, MIR564, SLC35E3, LIN54, SPPL2B, TMEM9B, SENP5, LYL1, ARL6IP1, PLEKHG6, ABHD18, MRPL34, NMT2, ETFB, TMEM212, UPK3A, CDRT15P3, CSNK1E, STAM, LOC728752, MRPS16, TBL1X, DRC10,
NAF1, TMEM268, DPP3, ANKRD9, LOC100289230, MIR4706, LRP4, KLF16, VANGL1, CDIPT, EDC3, ISM2, H1-3, EAF2, ITM2C, MYBPHL, HID1, RAD51C, GRHPR, CYTH1, BTK, PLAGL1, USP43, FRS2, TATDN2,
RASL10B, MIR26B, C9orf43, STX6, CCAR1, SPEF1, SNORA67, CYP1B1, SLC7A6OS, PPARD, AKTIP, LOC100288911, SH3BGRL, IPO13, TIMM17B, BRIP1, PC, COL18A1-AS1, UGGT1, ACADM, SIRT1, SERPINF1, PHF13, PXK, IGFL4,
AFG2B, GSR, TXNDC16, MIR1260B, B3GALT1, PET117, UBFD1, C1orf116, LOC285847, MIRLET7F1, HSPH1, SOCS3, EIF2S3, C3orf38, CYLD, MTMR1, PLD1, ATF5, HAUS3, RSPH14, LY6S-AS1, GTPBP10, CCDC8, GGCX, POLR1G,
MIR3154, ANKRD54, EPS8L2, CNTNAP1, LYZ, DYM, FKBP2, NOLC1, TRA2A, PDE3B, MRPL18, GNB2, SCN2A, RBM6, NT5DC2, LINC00261, LAMA5, CYREN, TSC2, IFRD2, EIF4EBP1, ASPA, MIR153-1, IFNG, CBY1,
NDST2, PLA2G4C, KIAA1328, LCMT1, BAIAP2, DBP, SPTY2D1, FAM117B, H4C5, TMX2, ROM1, SNORA50C, DDX21, NEURL4, TIMM10B, BACH1, TLE4, RTP3, TMEM97, ITPRIP, NR2F2, CCDC177, H3C7, CFAP53, LOC642361,
PLXNC1, FOXK1, AMDHD2, KMT2E, ASF1A, FZD3, JADE3, HDGFL2, DYNC1H1, KIAA1958, SYCP2L, H2AC12, TEX261, ILF3, BLOC1S2, NDUFB8, GNPDA1, NIPA1, PIP4P1, TSTD2, TMEM143, LIG1, MGME1, ALKBH5, TOX3,
SESN2, ANP32E, FKBP5, H2AC8, SERTAD1, TMED5, RNFT1, MON1B, DGUOK, TUBB2A, PGPEP1, NONO, ABRAXAS1, TIAL1, C12orf60, FAT2, ATP1A1, FAM8A1, NKAIN3, NLGN3, MIEF2, EIF2B2, SLC7A5, LRG1, CCDC38,
MMAB, NECTIN3-AS1, C14orf39, ELOA, MIR3131, MYB, SDHAF4, SNORD29, RSRP1, RUVBL1, AK3, MESP2, NISCH, INTS8, RFC2, NAT9, SLC17A7, NBR1, ARHGEF16, AP1B1, MAPKAPK5-AS1, INVS, SNORD126, ATP5MF-PTCD1, MIR629,
RNF135, FANCB, GYG2P1, QRICH1, PCDHA11, ALG13, DOCK5, TMEM258, BAP1, LIN37, C18orf32, BMI1, LINC03042, AKIP1, PLXNB3, ATG13, MYD88, GTSF1, L3MBTL1, PKP2, MLNR, ERCC4, UBA1, PRP4K, BMS1P4,
MAD2L2, TPD52, PATL1, ATPSCKMT, UBE2F, HMG20A, TNFSF9, LSG1, MYLIP, CREM, COLCA1, TMX1, F11, GCDH, TMEM205, GPRC5B, MUCL1, SNORD87, DHFR2, M6PR, EXTL2, HBG2, PDK1, GDF2, CHGB,
NUDCD2, UPF2, RNASE1, UBALD2, GBA2, MIR4258, ADAM9, SPECC1, UGT2B11, MRPL50, RNF5P1, EXOSC8, TRIM15, AFG2A, ADRA2B, RACGAP1, PTGS1, NIPAL3, GLRX5, CYP7A1, MIR196A1, DDAH2, SELENOI, SIRT3, TMT1B,
HIF1AN, PRPSAP1, PCDHB12, ACCS, RETREG3, NBAS, TTLL5, TBC1D13, MIR3618, TMEM14C, LPCAT2, PLEKHG4, DLX1, NTMT1, TRMT10A, SNORD45A, SUFU, RCL1, TMED10, UBTD1, TNFRSF21, USP9X, DSN1, NFATC2, DARS1,
DEF6, FASTKD5, DDB1, TARDBP, PTEN, FGFR1OP2, TRMO, EPM2AIP1, DLG2, SYT11, DFFA, INTS9, CCDC124, TMUB1, GADD45GIP1, TLE2, LUC7L3, PLAAT2, PMS1, HDHD5-AS1, DDC, C2orf68, C19orf48P, SHC2, DCXR,
KTN1-AS1, LDLRAD2, GFUS, PLEKHA8P1, SLC46A1, SNORD124, SPTB, LATS2, PABIR3, RTCA, ABHD8, SMAD5-AS1, PFN2, MKNK2, TNS2, LCA5, SPATS2, LOC100130093, CARHSP1, APAF1, HEXA, TMEM37, CDHR2, TCEANC, POGK,
KRT3, TMEM98, KIF5B, PGAP2, SEH1L, RECQL5, STAG2, NIBAN1, ATP6V1H, FAM78A, POU4F1, TESC, KHNYN, ERLIN1, ACVR1B, SLC31A1, TMEM245, FHL2, CNOT11, LOC113230, MAP3K7, TRAPPC8, ITGAX, LINC00526, FBXL2,
MIR126, FIS1, LYRM1, OGFOD2, ARHGAP17, MIR4470, RALGPS2, RNF25, BTN3A2, SERGEF, NCAPD3, ATG16L1, MLLT6, BPNT2, EEF1A1, SORL1, ESF1, SUCLA2, BCAP31, GGNBP2, MIR22HG, RAB20, SAMD4B, TOMM20L, SMCO1,
RNF217, COL12A1, PSPH, PPP3R1, PLPP6, P3H1, RNF38, MIR30C1, PTPN23, STX16-NPEPL1, CTSO, SZT2, SLC50A1, NFATC4, PFDN4, AKIRIN1, FLJ21408, SNORA16A, EGFL7, RC3H2, LIMS1, NPHP3-ACAD11, SMC3, CCNL1, HDAC11,
NCAPH, SGK2, TINF2, KLHL38, BCL11A, MRPL51, TPGS2, TMX4, H1-10-AS1, ARHGAP5-AS1, STRA13, HMGCR, TMEM160, NOSIP, APIP, BORCS6, RBBP9, TACC3, PLXNB1, TSC22D2, SNX25, NEK4, TMTC3, MIR3912, KLC2,
DNAJA2, TIMM13, HCRT, ACSM4, MPST, PRELID2, SLEAR, NR1D1, MLXIP, RPL13AP5, RREB1, CAPN2, SIK1, PRPF39, KICS2, INO80D, GARS1, SNORD42A, TMEM72-AS1, TMPO, ECH1, GID4, HNMT, NEIL2, IGF2BP2,
DYNLL1, MTMR10, PPP2R5A, ESCO1, DUSP11, NDUFS1, H2BC17, ADGRG6, CHPF, DECR2, DOLPP1, PEX14, RAB30, ATOX1, PKN3, TLN1, TRIM6-TRIM34, KHDC4, TRIM63, R3HCC1L, UNKL, RNF11, FOXN3, NUDT9, SERINC5,
ATP5MC1, EAPP, GFOD2, PSORS1C2, ASAP2, LRIG2, NASP, PHLDA2, RGS16, HNRNPH3, LRRC8E, BCL2L13, PUSL1, PGGT1B, FKBP15, STK3, OSBPL7, CGRRF1, SHARPIN, HNRNPK, SIRAL2, CMPK2, MBTPS2, MMP19, INPP5E,
BTAF1, REEP3, RCBTB1, PCMT1, LMAN1, MRPL22, UGGT2, ABCC11, SLC6A19, GCG, TBXA2R, PDXDC2P-NPIPB14P, UPF1, TIMM9, SLC29A3, FGGY, TNFAIP1, PRKACA, USP24, DEPP1, HPR, CFAP68, SLC2A2, DENND3, RHBDD2,
BCAS3, EIF4EBP3, MIR4743, FSIP1, ATAD2, SKA2, TTC7A, RETREG2, TWF2, TMEM183BP, MIRLET7I, BORCS8, CEP135, SLC35B4, TGM2, PDHX, MIR194-1, POGLUT2, KLHL28, SUPT6H, SPG21, DDX55, H2BC14, SETX, LOC100268168,
RAB11FIP1, RCN3, RAD21, PSD3, SNORD45B, MAGT1, DDX11L10, SRP72, ERC1, TUBAL3, SLC48A1, ALG14, MED4, CSGALNACT2, MIR548H4, GPT, ECI1, EBP, MXRA7, HIRIP3, DDX39A, SPTBN4, MS4A8, SIX5, AHSA1,
UBE2V1, ARPC5L, ATP6V1A, MTFR2, MIR16-2, HPD, PRDX6, SGPP1, HNRNPA3, MMACHC, MIR609, EXD1, PLPPR1, ALDH3B1, TTC8, RSPRY1, ABT1, PIK3R1, C2orf69, ARMH3, SLC25A28, SGO1, PDLIM1, USP46, SLC25A1,
NRM, MIR591, H2BC26, CIRSR, TRIQK, SCGB1C1, ASCC1, PRC1, FMC1, RIOX2, ERCC6, TSGA10, RPPH1, HTT, STXBP5, LPIN2, POLR2F, ATOSB, LRRC57, RPS15A, MIR3682, MFAP3, RBMXL1, EIF3J, MTERF1,
ERCC3, HES1, FOXRED2, SNORD111B, ATG10, NTRK1, CHD7, ABI1, CUEDC1, CTPS1, SEMA4F, MED29, SIX1, CFLAR-AS1, TRMT112, KDM1A, NYAP1, AGT, SIT1, TRAP1, CFL1P1, PRCP, FUT5, STX2, CRIP1,
RPL18, NOTUM, IFNAR1, TXNIP, FAM86EP, CNOT1, NUP88, BOP1, VAMP3, PNKP, LOC730101, PTK6, PDPK1, BUD13, MAP2K3, CD84, ARIH1, SYT5, MIR376C, CTTN, TLCD1, STK24, POU2F1, TMEM68, ACSF2,
MTMR14, CLPX, MIR3614, ANKRD52, TMEM135, TINAGL1, MIR550B1, INKA2, CENPK, TTC4, PIAS3, SERPINA11, TMEM44, SEZ6, LHPP, SLIRP-OT1, SUGT1P1, RABEP2, SSX2IP, PPP2R3C, SPAG7, APOC4, HNF4A, GOLGA5, INPPL1,
NCAPH2, TIPRL, TBC1D14, SETD4, LOC93622, MBNL1, FSIP2, HSPA8, PPIL2, LPCAT1, GABPA, JPT2, C2CD4A, PGD, CASP8, CORO7-PAM16, INTU, ADH5, C4BPB, CCDC85B, KAT6B, JRK, KPNA7, LRRC49, ITM2B,
DCDC2, PPFIA1, STAT3, PRXL2A, CSTF2T, SLC25A45, SMURF2, GPATCH8, RTN4RL2, CTDSPL2, CA5B, MIR449B, STARD10, STMP1, CCDC42, GABRA2, TSNAX, SPOPL, MOB4, ACTN1, FAAP24, LHFPL5, HSD17B2, CAMK1, PSMF1,
API5, ACD, SNORA9, OSGEP, FGF20, RNF43, CEP170, FAM86B1, CPVL, PACS2, FBXL9P, AJUBA, DNAJC30, TTC27, TUFM, CORO1C, RTL10, NEK1, IMPACT, RCCD1, IL1RN, RBMS1, ATP2B4, FNDC8, RPL36A-HNRNPH2,
TMEM18, ACSF3, SNX16, F3, DPY19L2P3, PPWD1, ARHGAP19-SLIT1, MRPS22, PRR14, CRISP3, CEMP1, ATP9A, REPS1, PDP2, GALNT12, DNAJC6, H1-2, SLC22A25, RBM4B, CALCOCO1, LINC01194, LINC00159, KLHDC9, DIMT1, RNF213,
JTB, LNPK, PLXDC1, TPD52L2, CD14, RAP2B, SNHG29, PSMD6, NDUFA11, MGAT2, LOC100506071, IDUA, SMG7, SAPCD2, P4HTM, ECSIT, TENT4B, GET3, TARBP1, HIRA, CXXC4, AQP11, TAL1, ATP5PB, MPHOSPH6,
PARP6, KLRC4, TOR1A, ANKRD18A, UBQLN2, PPARA, PIK3CG, ULBP1, ENDOG, ALG5, KDM3A, RPL21, ADCY4, NDE1, ARL3, H2AC19, TMF1, SMAD4, LAYN, SUDS3, FADS1, PLIN5, OLA1, BAG2, AANAT,
SNORA70, DCBLD2, DEFB121, DNAAF6, SHLD2, RETSAT, GOLT1A, MIR4673, LTBP1, DCBLD1, SF3B4, TMIGD1, CCDC92, MIR3613, EIF1AD, ATP6V1E1, MBOAT4, IRF5, EIPR1, EIF4G3, HSD17B12, LONRF3, DBR1, INPP5B, BCR,
SQSTM1, CFAP410, SLC25A19, CDK18, OARD1, DCK, UBE2F-SCLY, RPL7, PSMC1, LOC100129046, PLCXD1, CENPU, NAP1L1, SOWAHC, C5AR2, SNRPE, ERCC6L2, PPP3CA-DT, RCAN3AS, NME3, HAT1, H2BC7, CS, CYB5A, ANGEL1,
ACE2, RSPH6A, TMEM192, ZFTRAF1, C11orf68, NIPSNAP2, KCTD9, NUDC, SNORD43, RRP8, SEMA3G, H2AC4, MYOC, RBM12, ARHGAP11A, PER2, MOAP1, RBM43, NBPF10, EYA3, STRBP, SYVN1, NUP54, SOX12, AKR1C4,
POP1, AK8, LINC01621, C6orf89, DUS2, GREB1, SMG1, SERPINA1, NAT10, PDCL3, GFI1, DCAF4, TMEM102, HAUS4, FAM167B, NRARP, SMOX, ERBIN, NT5DC3, PDE6D, BORCS8-MEF2B, MTDH, POLR2B, RBM19, ANKIB1,
KLHL22, CDK1, LLPH, SMG8, MEX3B, FAM186A, SCN9A, CASP4, TK2, PROCR, SRCAP, KLHL32, SETDB1, FEM1C, TYMSOS, MIR4442, ALDH1B1, RMP64, CSNK1D, NME2, HEG1, MRPL57, GRAMD1C, KLF9, METTL4,
RPL18A, FAM114A1, FLJ13224, SLC25A51, TOR1AIP1, SPN, MYEOV, SULT1E1, HOXA6, NHEG1, LSS, QTRT2, PCK1, LOC440028, HPCA, REEP6, CHD1L, POLR3D, LMTK2, RLN3, DCAF12, PRPF19, PRPF3, RBM17, CNKSR3,
C9orf78, PTPN9, UBE3D, REEP5, UVRAG, MIR4766, TOB2P1, MIR3928, MIR4449, MIR4784, CDCA4, FGD6, GTF3A, CLUHP3, CEP85L, TFE3, DRC8, KIF13B, CCDC127, HTATSF1, FOXA3, TRIO, ANKRD65, TOP1, TRAPPC11,
FABP5, NSMCE4A, MIPEP, LACTB2, SPATA12, SNORA31, ANXA13, BICDL3P, TALDO1, TRAM1, SNHG15, CCNP, NCOA3, USP35, CCL15, COBLL1, SNRPB2, FRMD3, DDX47, SMCR8, THRAP3, TRIP12, FOXG1, TMEM141, TFG,
UBE2Z, DUSP28, PNN, PCCA, CRTC1, MIR3148, SHH, DNAJC17, PNRC1, LTO1, LONRF1, CCDC77, ANKRA2, NUS1, INTS12, SACK1G, METTL9, SNORA48, NOL7, GMPS, MYOT, OGFR, GABARAPL2, DCUN1D3, NME1-NME2,
AAMDC, TBX4, MIR4792, LINC00173, ARFGAP2, FLRT3, ADGRG5, KCNK12, SIKE1, NEK9, AHCY, FXYD7, CFAP70, LGALS8-AS1, TK1, SLC29A2, FBXW7, STPG2, MBTD1, OSBPL6, MAPK1, RLF, KIAA0232, SNORD18B, GALK2,
SMIM19, DICER1-AS1, RANBP9, HGFAC, DGCR8, IGHMBP2, LOC100288842, C10orf67, TRAPPC12, FEM1B, PTPN3, MARCKSL1, TNR, ENOX2, GAK, GOSR2, COPZ1, TMEM231, ATF2, MTCH2, RASIP1, UIMC1, C11orf52, NCOR1, CD58,
MPHOSPH10, PDIA3, MCTS1, MICU2, RTKN2, EFCAB13, SAP30, TMBIM6, SNTB2, CCDC18, CCNI, MGC72080, MYL4, MGC16275, THEM4, PIK3R4, RBM38, PSMD12, HMGXB3, GMDS, SLCO2A1, SMARCA4, ANKRD45, ACO2, MACC1,
SCLT1, BCL7A, ASGR1, NAAA, GSPT1, MIR4738, SHTN1, LNPEP, LRRC3C, ARHGEF39, NR3C2, RSRC2, DPM2, MAOA, KNL1, GXYLT1, GAB2, DPYD, RPL36A, CABLES2, LETMD1, P2RY1, KIT, C5orf46, ARAP1,
KLF15, CIAO3, PPP1R12A, CPSF1, CASP3, KIF26B, QKI, TTLL4, MIR3684, IL1RAP, METTL5, COP1, BCO2, LYSMD4, TXNDC2, RUVBL2, ST7-AS1, IGF2BP2-AS1, CFAP20, RNF115, IFI27L1, PLEKHJ1, DNAJC25, CCDC28B, ARAF,
ARV1, USP31, RASSF4, MIR4781, PPP3CC, RAC3, SPHK1, NNMT, RPS3A, NSFL1C, RGPD8, TUBB4B, IPO9, NFKB2, BAZ1A, SNORD110, SERPINC1, TMA7, NUDT5, TBC1D20, MAP3K21, CCDC121, CPNE7, TMBIM1, DOK4,
ALDH5A1, SGO2, CFAP44, SNPH, NUDT8, ACOT7, POLR2J3, CT55, SDE2, DGAT2, GNAI1, PAFAH2, ERLIN2, HMGXB4, CCDC149, SP110, RTF1, PAN2, SART3, BTN2A2, GSK3B, ALKBH7, SNORD36A, TRUB2, PLXNA2,
SLC7A2, LRRC23, PUS7L, TMEM170A, SAP130, LOC284632, ICAM1, UBR4, CD3D, MNX1, FAM53B, UQCC1, GLG1, PCBP1-AS1, MIR19A, VAMP4, KDELR2, UBXN1, MIDN, CITED4, EEIG2, CDS1, EXD3, RHNO1, C17orf100

Set: ARID3A
AT rich interactive domain 3A (BRIGHT-like). This gene encodes a member of the ARID (AT-rich interaction domain) family of DNA binding proteins. It was found by homology to the Drosophila dead ringer gene, which is important for normal embryogenesis. Other ARID family members have roles in embryonic patterning, cell lineage gene regulation, cell cycle control, transcriptional regulation, and possibly in chromatin structure modification. [provided by RefSeq, Jul 2008] (NCBI Entrez Gene Database, 1820)
Link: http://www.ncbi.nlm.nih.gov/gene/1820
